Gene list: NCI-H2030
Species: Homo sapiens
Database: Enrichr library DepMap CRISPR GeneDependency CellLines 2023
Set type: genes whose CRISPR knockout reduces the fitness of a cancer cell line
Resource: https://depmap.org/

Genes (239):
STAT5A, THAP5, DLG5, OR8A1, WDR73, MARK2, GABPB2, DOCK5, TM2D2, NRDC, PGBDF, UBIAD1, RRAGC, CCDC51, SLC38A2, WDR26, PTAR1, BRD2, ARHGEF5, HCFC1R1, HNRNPA1, OR1E2, HAP1, INTS14, SLC35B2,
UVRAG, HJV, ADNP, PNKP, LAMTOR4, CTAGE9, FKBP1A, TAF1D, WASHC2C, SEPSECS, PRUNE1, NCKAP1, NFE2L2, SLC39A10, CERT1, CTBP2, TRIT1, PI4KB, MMP28, EEFSEC, NKX2-5, SLC25A10, UBE2S, NAGLU, FANCI,
PPME1, CPNE7, ICE2, SP3, ADRM1, CIRSR, FSCN2, CASP10, ARMC5, RANBP3, ATRN, RAB10, COG6, OR4N2, EIF5AL1, PSMG1, COG7, BBLN, LRRC37A3, ORC3, CPAMD8, MT1G, DAXX, VCL, ACADL,
BAP1, CCS, STRIP1, TMX2, ITGAV, ZNF273, AGAP9, SLC3A2, PIGV, IMPDH1, ERBB2, UAP1, UXS1, UBA5, PARD3, FAAP100, LGALS9B, ALG8, MAFG, KRAS, PTK2, B3GAT3, BRAT1, CA5A, C3orf38,
CDK6, C9orf78, TLN1, TSEN34, SYNCRIP, CCDC137, NUTM2A, TAPT1, ASCC3, DOLPP1, RMND5A, ASPSCR1, SEPHS2, MIOS, NUP58, SLCO4A1, NSMCE2, UNC50, HNRNPA1L2, ZC3H13, EPOP, UFM1, TMEM165, SSBP3, SINHCAF,
HNF1B, PAK2, ESCO2, XRCC2, AQP10, CHTF8, GET4, MIB1, CLK2, TMSB10, COG2, LEMD2, CTDNEP1, PXN, WWTR1, CEP131, VPS54, GOLGA8N, UFL1, TADA2A, GET1, RDM1, MICOS10, FOXN1, ACSL3,
DMRTA2, ENO1, ELMO2, EXOC7, CACNB1, ARHGEF7, UBE2G2, STARD7, TGIF1, CRK, BAIAP2, OXLD1, FERMT2, MED24, COX6B1, ATXN10, INTS15, PRB2, SHLD2, OR4K1, UBE2H, AMY2A, SLC38A10, ITGB5, NPEPPS,
PTBP1, NPB, RHOA, YAP1, ILK, KRTAP10-9, LENG8, SETD1B, GPAT2, CNN2, ST3GAL1, NAA35, CDS2, TBL1XR1, DNAJB12, IMPDH2, DPPA2, CIAO2A, UNC119, IDH3A, CEP295NL, DDN, TMEM230, MANF, ZNF217,
KIF18B, HAPLN2, RANBP1, SMS, POT1, PIGH, SPAG5, DUXA, DDRGK1, USP18, PSTK, PIK3R4, VPS29, THOC6, RNASEH2A, EAF1, FADD, ODR4, GSDMA, EXOC8, GMNN, DYNC1LI2, MLX, CCND3, MED7,
HYDIN, TEPSIN, TYRO3, SOWAHC, GAS2L2, LYSMD1, RHOC, PKN2, TEAD1, ALG5, RAB7A, RABIF, CDK5RAP3, SEC62
